Organism: Homo sapiens
Source: Orphanet rare diseases and associated genes

Associated genes (1):
- AARS2 (alanyl-tRNA synthetase 2, mitochondrial): disease-causing germline mutation(s), PMID:21549344

Disease: Combined oxidative phosphorylation defect type 8
Combined oxidative phosphorylation defect type 8 is a mitochondrial disease due to a defect in mitochondrial protein synthesis resulting in deficiency of respiratory chain complexes I, III and IV in the cardiac and skeletal muscle and brain characterized by severe hypertrophic cardiomyopathy, pulmonary hypoplasia, generalized muscle weakness and neurological involvement.
Identifier: ORPHA:319504
Parent terms: is a Mitochondrial disorder due to a defect in mitochondrial protein synthesis; is a Neurometabolic disease
